Organism: Aspergillus nidulans FGSC A4
Source: Gene Ontology annotations
Aspect: cellular component
Evidence codes: IBA biological aspect of ancestor; IEA electronic annotation

Genes annotated directly (4):
- ANIA_02973 (DEAD/DEAH box helicase): is active in, IBA; IEA
- ANIA_10497 (MCM DNA helicase complex subunit MCM3): is active in, IEA | located in, IEA
- htz1 (histone H2AZ): is active in, IEA | located in, IEA
- esa1: is active in, IBA | located in, IEA

Genes annotated directly: is active in, IEA (32):
AN10449 ANIA_00228 ANIA_00321 ANIA_00809 ANIA_00872 ANIA_01207 ANIA_01340 ANIA_01447 ANIA_02213 ANIA_02491 ANIA_02511 ANIA_03812 ANIA_04265 ANIA_04670 ANIA_05494 ANIA_05973 ANIA_05992 ANIA_06044 ANIA_06070 ANIA_06252 ANIA_10406 ANIA_10635 ANIA_11250 cyp6 gcnE
hapE hdaA kin28 pfs2 psf3 rpnL rpt3

Genes annotated directly: is active in, IBA (54):
ANIA_08236, ANIA_09538, ANIA_02143, amdX, ANIA_05640, ANIA_11212, ANIA_07296, ANIA_04013, ANIA_07170, ANIA_05643, ANIA_05659, ANIA_08170, ANIA_01546, ANIA_05583, ANIA_06553, ANIA_02278, ANIA_05431, ANIA_02160, ANIA_08211, ANIA_04497, ANIA_03637, ANIA_07661, ANIA_00333, hir1, ANIA_08357,
nap1, ANIA_01956, ANIA_10822, ANIA_01984, ANIA_07905, ANIA_05966, ANIA_05899, ANIA_01221, ANIA_01060, ANIA_10043, set2, ANIA_06733, ANIA_08076, ANIA_04764, ANIA_00326, ANIA_07118, asf1, ANIA_00486, ANIA_08735, hxnR, fpr4, ANIA_01504, ANIA_02270, ANIA_01255, ANIA_01997,
ANIA_04720, ANIA_01024, ANIA_10336, ANIA_08876

Genes annotated directly: located in, IEA (19):
- chl1 (DNA helicase)
- ANIA_09126 (putative PHD finger domain protein)
- ANIA_02857 (putative PHD finger domain protein)
- pob3
- ANIA_10191
- spt5 (transcription elongation factor spt5)
- ANIA_03450 (serine/threonine protein kinase CDC7)
- ANIA_02769 (putative transcription initiation factor TFIID subunit 12)
- ANIA_00083 (TATA-binding protein-associated factor taf30)
- rrd1
- rvb2 (RuvB family ATP-dependent DNA helicase reptin)
- ANIA_01690 (EVE domain-containing protein)
- clf1 (protein clf1)
- ANIA_05570 (protein phoW)
- acnA
- ANIA_03071 (histone acetyltransferase nmy2)
- schA (serine/threonine protein kinase SCH9)
- yaf9 (YEATS domain-containing protein YAF9)
- rvb1 (RuvB family ATP-dependent DNA helicase pontin)

Further genes annotated to more specific terms (84):
adaB AN10560 AN1226 AN3737 ANIA_00154 ANIA_00292 ANIA_00348 ANIA_00430 ANIA_00440 ANIA_00668 ANIA_00719 ANIA_00794 ANIA_01004 ANIA_01217 ANIA_01219 ANIA_01375 ANIA_01453 ANIA_01645 ANIA_01905 ANIA_01929 ANIA_02095 ANIA_02485 ANIA_02487 ANIA_02905 ANIA_02935
ANIA_03178 ANIA_03448 ANIA_03451 ANIA_03668 ANIA_03693 ANIA_03834 ANIA_03926 ANIA_04239 ANIA_04320 ANIA_04399 ANIA_04694 ANIA_04894 ANIA_05099 ANIA_05881 ANIA_05911 ANIA_06217 ANIA_06260 ANIA_06284 ANIA_06554 ANIA_06574 ANIA_06675 ANIA_07297 ANIA_07300 ANIA_07475 ANIA_07723
ANIA_08002 ANIA_08187 ANIA_08208 ANIA_08232 ANIA_09100 ANIA_10089 ANIA_10181 ANIA_10408 ANIA_10524 ANIA_10953 aof2 arp4 arp6 cbfA dot1 eaf1 eaf3 epl1 hhfA hhfB hhoA hhtA hosA htaA htbA
ino80 rpdA rscE spt16 spt4 spt6 swc4 swr1 uvsJ

GO term: chromatin
The ordered and organized complex of DNA, protein, and sometimes RNA, that forms the chromosome.
Identifier: GO:0000785
Parent terms: is a cellular anatomical structure; part of chromosome
Child terms with annotated genes: histone acetyltransferase complex (33); nucleosome (10); euchromatin (4); heterochromatin (18); nucleolar chromatin (2); HULC complex (2); Set3 complex (3); FACT complex (2); CENP-A containing chromatin (4); Rpd3L-Expanded complex (6); SWI/SNF superfamily-type complex (36); Sin3-type complex (11); HDA1 complex (2)
